Hypotensive episode_Renal Tissue_GSE2401
Homo sapiens, Harmonizome dataset GEO Signatures of Differentially Expressed Genes for Diseases

Study: GSE2401
Link: http://www.ncbi.nlm.nih.gov/geo/query/acc.cgi?acc=GSE2401
Set type: disease perturbation
Association: gene-disease associations by differential expression of gene following disease perturbation
Measurement: gene expression by microarray

Increased expression (300):
ITGB1, WBP1L, TMEM140, UBXN4, FBXO31, DDT, GSK3A, CHKB, SPRYD7, MSRB1, RARRES2, NDUFA6, KLF15, RPL31, IDH2, YPEL5, POLR3A, PBLD, GPR146, HDGF, BCAP31, MAP4, CRYL1, TSC22D3, PLEKHG3,
RTN4IP1, MFN1, DPAGT1, AKR1A1, ALG2, MINK1, SLC37A4, MAFK, SHLD2, TST, GHITM, SRA1, RPL38, ALAD, PACSIN2, RAB24, RPL5, VPS29, RPL3, ENPEP, RPL18A, DNAL4, LAMA1, GNS, LARS1,
GABARAPL1, AK3, STX18, AKR1B10, RNASEH1, NDRG1, RPS28, ETHE1, GRPEL1, PSENEN, CYC1, ZFR, NUB1, USP24, UFC1, NTPCR, DYNC1H1, XDH, ALDH2, NDEL1, CD320, GSTZ1, KYAT1, NUBP2, MRPS18B,
TINAGL1, PSME4, EEF1D, NTMT1, DHPS, TBC1D14, RPS20, TMED9, DYM, UCK1, PRDX1, TRIM32, EIF4EBP3, PGRMC2, ETFB, EIF2B2, EXOC3, NDUFA3, ZFAND2A, ABLIM1, SLC17A3, NPHP1, MRPS23, ERLIN1, FASTKD4,
NDUFB11, WIPI2, RPS11, ZFP36L1, MRPL19, TMBIM1, ACP6, USPL1, UBC, PREPL, TRAK1, KRT8, TBC1D1, CLDN7, FLOT2, FUCA1, PSMD11, USP11, RHBDD2, MAN1B1, NQO1, SCYL2, SUN2, RPS25, GARS1,
HEXA, RPL35, NOP53, IGFBP1, XPNPEP1, STAU2, CA12, TESK2, DDIT3, ARFGEF1, IGF1R, ITGB5, DDI2, LONP2, AKAP13, ORC2, PPP1R13B, NIPSNAP1, EIF3C, EZH1, SIN3B, COASY, DENND3, GADD45B, PTGES2,
NPC2, DOP1B, MECR, DNPEP, NT5E, ALS2, SELENBP1, PRPF8, HERPUD1, GSTA3, FNTB, PNPLA7, DHDDS, ALOX5AP, STIM1, TACC2, PAICS, SETD2, TSPO, COTL1, ATP6V0A1, GNB5, CNPPD1, RPL10A, ZNF787,
LPCAT3, GCHFR, SHISA5, RPS4Y1, TXN, NRDC, TNRC6A, EIF3D, HSD17B10, DMBT1, NDUFB2, TMED4, FAM168A, FBXW5, ACADVL, SRPRA, SAE1, FDX1, CIZ1, LARP1, CCNG1, H6PD, EIF2B3, GOT2, CNN3,
UPB1, RIPK4, GCDH, BDH2, CHKA, C1QBP, ARL4A, RNF216, FAIM, AS3MT, TBCB, MEPCE, MCRS1, ELAC2, CHCHD4, OPTN, DCAF7, MRPL17, AASS, PPP2R5E, DDX41, HYAL3, SLC25A17, DYNC1LI2, LITAF,
GSTP1, LRRC59, MARK3, KIFC3, VPS9D1, PCID2, PDZK1IP1, EPHX1, TRAPPC2L, PTDSS1, MGP, BLOC1S2, ZFYVE27, ECH1, SUMF1, HBP1, ATP5F1D, ALDH18A1, GCSH, PSMB2, CST3, SAMD11, CPQ, SEL1L, RPS8,
PDRG1, CSNK2A2, GLA, HTRA2, F3, CCT4, XBP1, ZFAND5, PYGL, NDUFB10, PALM3, UBXN6, MPV17L2, SEC14L1, RAB11FIP4, MOSPD3, ACO1, CCDC6, TMEM248, ANAPC16, MTOR, SLC26A1, ACP2, PHF23, RABEPK,
BUB3, LAMB2, VPS41, EIF3H, EIF2B1, CTPS2, MRPL43, CDK20, CRAT, RABAC1, TSC22D1, TBC1D10A, DCAF11, SPTAN1, GET1, TMEM127, PARL, GSTM5, GUSB, NSUN2, EIF4B, IFNGR2, PITPNA, DGKD, ATF4

Decreased expression (300):
PTPN18, ATP2B1, FDFT1, SEMA4A, NID2, HUS1, CYRIB, ATG16L1, TEPSIN, UBE2K, MAD2L1BP, ROCK1, CLMP, LSM6, PHKA1, TMED7, STK17B, TSEN34, SLC11A2, EIF4ENIF1, TARS2, HNRNPC, VWA8, ARL5A, ELK3,
ORMDL2, MARCKSL1, FAM111A, PCGF3, ART3, SPCS2, TBK1, NUP93, DENND5A, AP3B1, PPP1R11, WDR89, SLC35E1, CORO1C, ARL6IP5, SPINT2, LAPTM4A, IGFBP7, SFN, INPP5J, MRPS25, SELENOT, KANK1, M6PR, CDADC1,
MYBBP1A, ZBTB39, ARL2BP, RAF1, CLDN2, DET1, RASA1, ORC5, ROBO2, MYH11, ACSL5, HHEX, AKAP10, NFKBIE, IL15, RPS6KA2, PTCD2, PTRH2, ARHGAP17, PAFAH1B2, MACROH2A1, ANXA1, CPN1, PRKCQ, AGK,
QDPR, SRSF6, SP110, CXCL10, TIPIN, PSMD8, BIRC3, LMAN2L, POLR2F, SQOR, TRMT6, RBPJ, KHDRBS1, INTS5, OCEL1, RNF138, EIF4G1, TMEM98, LYSMD1, DUSP16, RAPGEF2, COQ7, MFSD6, HSPA5, GLIS2,
ADCYAP1R1, MANF, TAF11, PGAM1, SLC35B1, FXYD6, CD63, ASB6, RGS5, PGGT1B, PRPSAP2, MOCS2, SNX6, CAMKK1, PLEKHG5, DYNLL1, C1QTNF3, NARF, TNFSF11, DCAKD, SLC52A3, SENP2, SRSF1, XPO5, GPD2,
EXOC5, TTYH3, ZNF580, SIAE, MAPK12, KCNS3, CLIP2, SULT1C2, TGFBR1, RNF4, ALDH16A1, CPSF2, NXF1, AQR, PGS1, KLHL22, CSE1L, ADGRL2, SDF2L1, P2RY14, GMFB, NTF3, GJB4, SRSF3, RNF213,
ARFIP1, ATP2A2, TM4SF1, HABP4, SEC61A1, SHARPIN, AIMP1, POLR3K, GLTP, YLPM1, GMPR2, RAB3GAP2, RILPL1, METAP1, TRIP10, ANXA6, SLFN12L, CCND1, LMO4, VTA1, NUP205, PLLP, CAPZA2, MAN2A2, ACAP2,
SF3B2, XAB2, PTRHD1, ALDH4A1, DHX38, ACMSD, USP18, FAM114A1, RNF26, RSAD2, MAPRE1, TYSND1, COL4A4, HSPA2, PTER, GLYCTK, CALR, ILKAP, KARS1, SLC44A1, SLC61A1, BMP3, JPT1, CAP1, CD46,
CLIC4, TMBIM6, BCL2L11, HTR7, MTPN, ARFRP1, ZNF180, TMBIM4, SYNJ2BP, PSMD13, ZNG1A, LHFPL6, AFAP1L2, SEPTIN11, SEPTIN2, RAB2A, RFC4, UBE2L3, BIRC5, CDCA7, GALT, NEXN, MAP1LC3B, SAYSD1, IMPDH2,
CD83, KIF3B, COPS7A, WBP1, WDR5, CERCAM, HSP90B1, TOP2A, SIKE1, SH2B3, NUP155, LDHA, RASSF9, IFT122, C1GALT1, RNF167, MPC1, APLN, CCN1, PIAS2, CCNB2, MAD2L2, RAB6A, MSN, SMURF1,
CCDC8, RAB11B, AMPD2, FCER1A, TMEM80, FKBP1A, SELENOF, DHX16, RPRD1B, USP8, HIRIP3, TBC1D10B, ZNRD2, GOLPH3, OAZ1, DDOST, CDC42EP1, NUDCD1, RCC1L, PPP2R2A, ARF1, FBXO34, MXI1, MGAT5, HTT,
IL33, PSMB10, IMPACT, PTPRF, CHMP1A, PARP14, SCHIP1, STRN3, NUDT7, TFG, CRNKL1, POLE3, EPM2AIP1, SKAP2, SNU13, UBE2L6, HNF1B, BOK, TTC23, HSPA4, NCBP1, ERCC2, ITGAD, HSPA9, PDIA6
